Disease: Chanarin-Dorfman syndrome
Species: Homo sapiens
Database: Rat Genome Database disease ontology annotations
Description: A lipid storage disease that is characterized by accumulation of triglycerides in the cytoplasm of leukocytes, muscle, liver, fibroblasts, and other tissues.
Identifier: DOID:0050729
Synonyms: ABHD5-RELATED CONDITION; CDS; Chanarin-Dorfman disease; DCS; ichthyosiform erythroderma with leukocyte vacuolation; ichthyotic neutral lipid storage disease
Parent terms: is a autosomal recessive congenital ichthyosis; is a muscular disease; is a lipid storage disease
Child terms with annotated genes: Neutral Lipid Storage Disease with Myopathy (1)
Evidence codes: EXP inferred from experiment; IAGP association of genotype and phenotype; ISS sequence or structural similarity

Genes annotated directly (2):
- ABHD5 (abhydrolase domain containing 5, lysophosphatidic acid acyltransferase): EXP from CTD; IAGP from ClinVar; IAGP from OMIM; 5 more
- PNPLA2 (patatin like domain 2, triacylglycerol lipase): IAGP from ClinVar; IAGP from ClinVar PMID:16150821; IAGP from ClinVar PMID:16199547; 10 more
